KRTAP10-3 (Homo sapiens): relations recorded in curated interaction databases

KRTAP10-3 interacts with ACY3 (IntAct/BioGRID) [PMID 25416956, 31515488]; ADAMTSL3 (BioGRID) [PMID 25416956]; ADAMTSL4 (BioGRID) [PMID 25416956]; ADAMTSL5 (BioGRID) [PMID 25416956]; AEN (BioGRID) [PMID 25416956]; ALDH3B1 (BioGRID) [PMID 25416956]; ALPI (BioGRID) [PMID 25416956]; ALPP (BioGRID) [PMID 25416956]; AMMECR1 (BioGRID) [PMID 26871637]; AP1M1 (BioGRID) [PMID 25416956]; AQP1 (BioGRID) [PMID 25416956]; AREG (BioGRID) [PMID 25416956]; AVPI1 (BioGRID) [PMID 25416956]; AXIN1 (BioGRID) [PMID 26871637]; B4GALT7 (BioGRID) [PMID 25416956]; BAHD1 (BioGRID) [PMID 25416956]; BCL6B (BioGRID) [PMID 25416956]; BMP7 (BioGRID) [PMID 25416956]; BRME1 (IntAct/BioGRID) [PMID 25416956, 31515488]; BUD31 (BioGRID) [PMID 25416956]; BYSL (BioGRID) [PMID 25416956]; C10orf62 (BioGRID) [PMID 25416956]; C22orf39 (BioGRID) [PMID 25416956]; CARD9 (BioGRID) [PMID 25416956]; CARHSP1 (BioGRID) [PMID 25416956].
KRTAP10-3 interacts with CATIP (BioGRID) [PMID 25416956]; CATSPER1 (BioGRID) [PMID 25416956]; CBX2 (BioGRID) [PMID 25416956]; CCDC26 (BioGRID) [PMID 25416956]; CCER1 (BioGRID) [PMID 25416956]; CD164 (BioGRID) [PMID 25416956]; CD300A (BioGRID) [PMID 25416956]; CD300LG (BioGRID) [PMID 25416956]; CDK5R1 (BioGRID) [PMID 25416956]; CERK (BioGRID) [PMID 25416956]; CHIC2 (BioGRID) [PMID 25416956]; CHRD (BioGRID) [PMID 25416956]; CHRNG (IntAct/BioGRID) [PMID 25416956, 25910212, 29892012]; CLDN2 (BioGRID) [PMID 25416956]; CLK3 (BioGRID) [PMID 25416956]; CLK4 (BioGRID) [PMID 25416956]; COL8A1 (BioGRID) [PMID 25416956]; CREB5 (BioGRID) [PMID 25416956]; CST2 (BioGRID) [PMID 25416956]; CST9L (BioGRID) [PMID 25416956]; CTNNBIP1 (BioGRID) [PMID 25416956]; CTRC (BioGRID) [PMID 25416956]; CXCL16 (BioGRID) [PMID 25416956]; DAAM2 (BioGRID) [PMID 25416956]; DDX43 (BioGRID) [PMID 25416956].
KRTAP10-3 interacts with DDX6 (BioGRID) [PMID 25416956]; DERL2 (BioGRID) [PMID 25416956]; DHRS1 (BioGRID) [PMID 25416956]; DHX57 (BioGRID) [PMID 25416956]; DMRT3 (BioGRID) [PMID 25416956]; DNAL4 (BioGRID) [PMID 25416956]; DOCK2 (BioGRID) [PMID 25416956]; EFNA3 (BioGRID) [PMID 25416956]; EGFL8 (BioGRID) [PMID 25416956]; ELOA (BioGRID) [PMID 25416956]; FAM124B (BioGRID) [PMID 25416956]; FAM161A (BioGRID) [PMID 25416956]; FAM27E3 (BioGRID) [PMID 25416956]; FAM74A4 (BioGRID) [PMID 25416956]; FAM76B (BioGRID) [PMID 25416956]; FARS2 (BioGRID) [PMID 25416956]; FBXL18 (BioGRID) [PMID 25416956]; FBXW5 (BioGRID) [PMID 25416956]; FOXB1 (BioGRID) [PMID 25416956]; FZD9 (BioGRID) [PMID 25416956]; GABARAPL1 (BioGRID) [PMID 25416956]; GARIN5B (BioGRID) [PMID 25416956]; GATA2 (BioGRID) [PMID 25416956]; GEM (BioGRID) [PMID 25416956]; GFOD1 (BioGRID) [PMID 25416956].
KRTAP10-3 interacts with GIP (BioGRID) [PMID 25416956]; GLIDR (BioGRID) [PMID 25416956]; GLIPR2 (BioGRID) [PMID 25416956]; GLP1R (BioGRID) [PMID 25416956]; GLRX3 (BioGRID) [PMID 25416956]; GNE (BioGRID) [PMID 25416956]; GNMT (BioGRID) [PMID 25416956]; GOLGA8EP (BioGRID) [PMID 25416956]; GPRIN2 (BioGRID) [PMID 25416956]; GSTP1 (BioGRID) [PMID 25416956]; GTF3C5 (BioGRID) [PMID 25416956]; H2AC25 (BioGRID) [PMID 25416956]; HBG1 (BioGRID) [PMID 25416956]; HBZ (BioGRID) [PMID 25416956]; HHEX (BioGRID) [PMID 25416956]; HNRNPLL (BioGRID) [PMID 26871637]; HOXA1 (BioGRID) [PMID 25416956]; HPCAL1 (BioGRID) [PMID 25416956]; HSBP1 (BioGRID) [PMID 25416956]; HSD3B7 (BioGRID) [PMID 25416956]; HSPD1 (BioGRID) [PMID 25416956]; HYAL2 (BioGRID) [PMID 25416956]; IGSF8 (BioGRID) [PMID 25416956]; IL2RG (BioGRID) [PMID 25416956]; INPP5D (BioGRID) [PMID 25416956].
KRTAP10-3 interacts with IQUB (BioGRID) [PMID 25416956]; IWS1 (BioGRID) [PMID 25416956]; JOSD1 (BioGRID) [PMID 25416956]; KAT5 (BioGRID) [PMID 25416956]; KCNK1 (BioGRID) [PMID 25416956]; KIAA0040 (BioGRID) [PMID 25416956]; KIF9 (BioGRID) [PMID 25416956]; KLHL38 (BioGRID) [PMID 25416956]; KLK15 (BioGRID) [PMID 25416956]; KLK8 (BioGRID) [PMID 25416956]; KRT83 (BioGRID) [PMID 25416956]; KRTAP10-1 (BioGRID) [PMID 25416956]; KRTAP10-5 (BioGRID) [PMID 25416956]; KRTAP10-7 (BioGRID) [PMID 25416956]; KRTAP10-8 (BioGRID) [PMID 25416956]; KRTAP10-9 (BioGRID) [PMID 25416956]; KRTAP12-1 (BioGRID) [PMID 25416956]; KRTAP13-1 (BioGRID) [PMID 25416956]; KRTAP26-1 (BioGRID) [PMID 25416956]; KRTAP4-11 (BioGRID) [PMID 25416956]; KRTAP4-12 (BioGRID) [PMID 25416956]; KRTAP4-2 (BioGRID) [PMID 25416956]; KRTAP4-7 (BioGRID) [PMID 25416956]; KRTAP5-6 (BioGRID) [PMID 25416956]; KRTAP5-9 (BioGRID) [PMID 25416956].
KRTAP10-3 interacts with KRTAP9-2 (BioGRID) [PMID 25416956]; LCE1B (IntAct/BioGRID) [PMID 25416956, 29892012]; LCE2A (BioGRID) [PMID 25416956]; LCE3C (BioGRID) [PMID 25416956]; LCE3E (BioGRID) [PMID 25416956]; LIMS2 (BioGRID) [PMID 25416956]; LINC00636 (BioGRID) [PMID 25416956]; LINC01588 (BioGRID) [PMID 25416956]; LMF2 (BioGRID) [PMID 25416956]; LMNA (BioGRID) [PMID 25416956]; LUZP4 (BioGRID) [PMID 25416956]; LYVE1 (BioGRID) [PMID 25416956]; MAPKBP1 (BioGRID) [PMID 25416956]; MEOX2 (BioGRID) [PMID 25416956]; MOBP (BioGRID) [PMID 25416956, 26871637]; MPP3 (BioGRID) [PMID 25416956]; MRPL40 (BioGRID) [PMID 25416956]; MXI1 (BioGRID) [PMID 25416956]; NAA10 (BioGRID) [PMID 25416956]; NAB2 (BioGRID) [PMID 25416956]; NAXD (BioGRID) [PMID 25416956]; NDUFAF3 (BioGRID) [PMID 25416956]; NECTIN2 (BioGRID) [PMID 25416956]; NECTIN3 (BioGRID) [PMID 25416956]; NID2 (BioGRID) [PMID 25416956].
KRTAP10-3 interacts with NLK (BioGRID) [PMID 25416956]; NOTCH2NLA (BioGRID) [PMID 25416956]; NPBWR2 (BioGRID) [PMID 25416956]; NPDC1 (BioGRID) [PMID 25416956]; NPPB (BioGRID) [PMID 25416956]; NUBP2 (BioGRID) [PMID 25416956]; NUDCD3 (BioGRID) [PMID 25416956]; NUFIP2 (BioGRID) [PMID 25416956]; OLFM2 (BioGRID) [PMID 25416956, 25910212]; OPCML (BioGRID) [PMID 25416956]; OTX1 (BioGRID) [PMID 25416956]; P2RY6 (BioGRID) [PMID 25416956]; PCED1A (BioGRID) [PMID 25416956]; PCSK5 (BioGRID) [PMID 25416956]; PDE9A (BioGRID) [PMID 25416956]; PDIA5 (BioGRID) [PMID 25416956]; PGAP2 (BioGRID) [PMID 25416956]; PGAP6 (BioGRID) [PMID 25416956]; PGLS (BioGRID) [PMID 25416956]; PIGS (BioGRID) [PMID 25416956]; PIN1 (BioGRID) [PMID 25416956]; PKD2 (BioGRID) [PMID 25416956]; PLSCR1 (BioGRID) [PMID 25416956]; POLL (BioGRID) [PMID 25416956]; PPARD (BioGRID) [PMID 25416956].
KRTAP10-3 interacts with PRKAA2 (BioGRID) [PMID 25416956]; PRKAB2 (BioGRID) [PMID 25416956]; PRKAG1 (BioGRID) [PMID 25416956]; PRPF31 (BioGRID) [PMID 25416956, 25910212]; PTGDS (BioGRID) [PMID 25416956]; PTGER3 (BioGRID) [PMID 25416956]; PTPMT1 (BioGRID) [PMID 25416956]; PTPRH (BioGRID) [PMID 25416956]; PVR (BioGRID) [PMID 25416956]; QPRT (BioGRID) [PMID 25416956]; R3HDM2 (BioGRID) [PMID 25416956]; RAB7A (BioGRID) [PMID 25416956]; RAMP3 (BioGRID) [PMID 25416956]; RHNO1 (BioGRID) [PMID 25416956]; RNF175 (BioGRID) [PMID 25416956]; RPS19BP1 (BioGRID) [PMID 25416956]; RPS28 (BioGRID) [PMID 25416956]; RPUSD3 (BioGRID) [PMID 25416956]; RTN4RL1 (BioGRID) [PMID 25416956]; SCNM1 (BioGRID) [PMID 25416956]; SDC3 (BioGRID) [PMID 25416956, 25910212, 26871637]; SDCBP (BioGRID) [PMID 25416956]; SELENOM (BioGRID) [PMID 25416956]; SERF2 (BioGRID) [PMID 25416956]; SHFL (BioGRID) [PMID 25416956].
KRTAP10-3 interacts with SLC15A3 (BioGRID) [PMID 25416956]; SLC23A1 (BioGRID) [PMID 25416956]; SLC25A10 (BioGRID) [PMID 25416956]; SLC25A48 (BioGRID) [PMID 25416956]; SLC35A2 (BioGRID) [PMID 25416956]; SLC43A2 (BioGRID) [PMID 25416956]; SLC6A20 (BioGRID) [PMID 25416956]; SMCO4 (BioGRID) [PMID 25416956]; SMCP (BioGRID) [PMID 25416956]; SMOC1 (BioGRID) [PMID 25416956]; SNAI1 (BioGRID) [PMID 25416956]; SNHG11 (BioGRID) [PMID 25416956]; SPACA9 (BioGRID) [PMID 25416956]; SPATA3 (BioGRID) [PMID 25416956]; SPATA8 (BioGRID) [PMID 25416956]; SPG7 (BioGRID) [PMID 25416956]; SPINK2 (BioGRID) [PMID 25416956]; SPRY1 (BioGRID) [PMID 25416956]; SPRY2 (BioGRID) [PMID 25416956]; STK16 (BioGRID) [PMID 25416956]; TBC1D23 (BioGRID) [PMID 25416956]; TEAD4 (BioGRID) [PMID 26871637]; TEDC2 (BioGRID) [PMID 25416956]; THAP10 (BioGRID) [PMID 25416956]; THAP7 (BioGRID) [PMID 25416956].
KRTAP10-3 interacts with TINAGL1 (BioGRID) [PMID 25416956]; TLE5 (BioGRID) [PMID 25416956]; TMEM106C (BioGRID) [PMID 25416956]; TNFRSF6B (BioGRID) [PMID 25416956]; TNIP3 (BioGRID) [PMID 25416956]; TNK2 (BioGRID) [PMID 25416956]; TNP2 (BioGRID) [PMID 25416956]; TNS2 (BioGRID) [PMID 25416956]; TRIM42 (BioGRID) [PMID 25416956]; TRPV6 (BioGRID) [PMID 25416956]; TTC23 (BioGRID) [PMID 25416956]; TXNDC5 (BioGRID) [PMID 25416956]; TYMSOS (BioGRID) [PMID 25416956]; TYRO3 (BioGRID) [PMID 25416956]; UCP2 (BioGRID) [PMID 25416956]; UNC45A (BioGRID) [PMID 25416956]; UTP23 (BioGRID) [PMID 25416956]; VPS11 (BioGRID) [PMID 25416956]; WFDC10B (BioGRID) [PMID 25416956]; WIF1 (BioGRID) [PMID 25416956]; WT1 (IntAct/BioGRID) [PMID 25416956, 27229929, 31515488]; XCL1 (BioGRID) [PMID 25416956]; YIPF3 (BioGRID) [PMID 25416956]; ZBTB24 (BioGRID) [PMID 25416956]; ZBTB9 (BioGRID) [PMID 25416956].
KRTAP10-3 interacts with ZFYVE21 (BioGRID) [PMID 25416956]; ZFYVE26 (BioGRID) [PMID 25416956]; ZMYND10 (BioGRID) [PMID 25416956]; ZNF101 (BioGRID) [PMID 25416956]; ZNF124 (BioGRID) [PMID 25416956]; ZNF136 (BioGRID) [PMID 25416956]; ZNF138 (BioGRID) [PMID 25416956]; ZNF155 (BioGRID) [PMID 25416956]; ZNF165 (BioGRID) [PMID 25416956]; ZNF20 (BioGRID) [PMID 25416956]; ZNF202 (BioGRID) [PMID 25416956]; ZNF23 (BioGRID) [PMID 25416956]; ZNF250 (BioGRID) [PMID 25416956]; ZNF26 (BioGRID) [PMID 25416956]; ZNF264 (BioGRID) [PMID 25416956]; ZNF266 (BioGRID) [PMID 25416956]; ZNF32 (BioGRID) [PMID 25416956]; ZNF417 (BioGRID) [PMID 25416956]; ZNF433 (BioGRID) [PMID 25416956]; ZNF439 (BioGRID) [PMID 25416956]; ZNF446 (BioGRID) [PMID 25416956]; ZNF461 (BioGRID) [PMID 25416956]; ZNF490 (BioGRID) [PMID 25416956]; ZNF559 (IntAct/BioGRID) [PMID 25416956, 29892012]; ZNF564 (BioGRID) [PMID 25416956].
KRTAP10-3 interacts with ZNF572 (BioGRID) [PMID 25416956]; ZNF578 (BioGRID) [PMID 25416956]; ZNF581 (BioGRID) [PMID 25416956]; ZNF587 (BioGRID) [PMID 25416956]; ZNF625 (BioGRID) [PMID 25416956]; ZNF670 (BioGRID) [PMID 25416956]; ZNF679 (BioGRID) [PMID 25416956]; ZNF688 (BioGRID) [PMID 26871637]; ZNF697 (BioGRID) [PMID 25416956]; ZNF699 (BioGRID) [PMID 25416956]; ZNF763 (BioGRID) [PMID 25416956]; ZNF785 (BioGRID) [PMID 26871637]; ZNF786 (IntAct/BioGRID) [PMID 25416956, 29892012]; ZNF79 (BioGRID) [PMID 25416956]; ZNF792 (BioGRID) [PMID 25416956]; ZNRF2P1 (BioGRID) [PMID 25416956]; ZSCAN21 (BioGRID) [PMID 25416956]; ZSCAN26 (BioGRID) [PMID 25416956].